L-asparagine catabolic process
Danio rerio, Gene Ontology annotations

The chemical reactions and pathways resulting in the breakdown of L-asparagine.

Identifier: GO:0006530
Synonyms: asparagine breakdown; asparagine catabolism; asparagine degradation
Parent terms: is a amino acid catabolic process; is a proteinogenic amino acid catabolic process
Aspect: biological process
Evidence codes: IBA biological aspect of ancestor; ISS sequence or structural similarity

Genes annotated directly (3):
- asrgl1 (asparaginase and isoaspartyl peptidase 1): involved in, ISS; IBA
- si:ch211-256m1.8 (si:ch211-256m1.8): involved in, IBA
- si:dkey-103j14.5 (si:dkey-103j14.5): involved in, IBA
